# Tremor

Organism: Homo sapiens
Source: Harmonizome dataset DisGeNET Gene-Phenotype Associations
Set type: phenotype
Association: gene-phenotype associations curated from genetic association studies
Measurement: genetic association by data aggregation from genome-wide association and other genetic association studies

An unintentional, oscillating to-and-fro muscle movement. (Human Phenotype Ontology, HP_0001337)

Genes (513):
TRAPPC6B, GAD1, KCNA2, CLCN7, CTH, MCF2L, MT-ND1, CEP41, CLTC, CTSF, TBC1D24, VHL, ABCB1, ADRA2B, SCN2A, FLRT3, ADPRS, PLA2G6, MAPT, NUS1, MYOT, PTHLH, TARDBP, MT-ND6, AIFM1,
NR4A2, YWHAE, ASAH1, CYFIP2, MME, HYLS1, RORA, TPI1, GABBR1, FAT1, MRPL28, BEAN1, DNAJC6, ABCA1, PDGFB, DLST, GAK, SLC20A2, SLC13A5, LRPPRC, IL6, TRIO, TNNT1, ANO3, TNFRSF1B,
ATP13A2, SLC52A2, NMS, RGS6, DCC, GCLM, PEX11B, SETX, TCTN3, CCDC141, ERBB2, SMS, SCN1B, GPR162, ATXN2, SDHA, SAMHD1, CD40LG, AOX1, TPO, GTPBP2, GCG, CA8, GNAQ, GBA1,
TMEM70, RNASEH2A, HEATR6, CACNA1B, PCBD1, CNKSR2, PRRT2, PODXL, FGFR1, ERCC6, ADAMTS13, LDHD, AP3B2, ATG5, PCDH19, GRIN2D, GNAL, CXCL8, PIGN, IFNG, GSX2, GALT, SLC25A11, C9orf72, PDGFRB,
VPS35, GABRA1, MMAA, CLIP2, BCHE, ATXN8, LRRK2, ZGLP1, SLC25A22, SLC6A17, OFD1, CP, KIF7, ATP6V1A, ACTL6B, ARL3, HTT, CTC1, GJB1, RPL10, SDHC, PROKR2, PDSS1, IL10, MT-CO2,
ADGRV1, TUBB4B, CACNA1S, ADORA1, PIGQ, SREBF1, MT-CO3, PROK2, PANK2, CASK, ARX, PPP3CA, FH, DUSP6, GABRA3, MAX, HAO1, ABHD12, FIG4, TNFSF11, TMEM127, NSMF, NTRK2, HESX1, MKS1,
ALB, MEN1, IFIH1, WDR45, PAH, APTX, FMN1, COA7, MYO5A, GGPS1, PPP2R2B, SLC52A3, GFAP, DARS2, PLAG1, IL17RD, MMACHC, FDPS, TGS1, CUL4B, PDE10A, IREB2, FMR1, TMEM237, CYP27A1,
SLC30A10, SNCA, AARS1, ATP7A, KCNJ18, CCN3, VCP, MGAM, CYP19A1, PAFAH1B1, ARL13B, ANKRD11, RLIM, PRDX5, AARS2, VIM, SNX10, PLA2G1B, GLUD2, DYRK3, ARMC9, AR, YY1, CYP2C19, SCN9A,
GPT2, UGT1A1, GPAA1, CTNND2, LIMK1, SKOR1, SYNJ1, DCAF13, SEMA3A, KIF1B, MT-ND5, SUB1, GLP1R, EHMT1, ITM2B, SF3B1, SLC6A3, SNCAIP, TRIM27, ATP2B3, TPH1, TRAK1, STAR, FUS, KCNB1,
FTL, ADRB2, NR3C2, SCN8A, ATXN7, GNPNAT1, ATP7B, PIGP, DHDDS, SQSTM1, LRP2, PRKCG, MYH14, TTR, SGCA, CSPP1, MDH2, ATP1A3, PROS1, ACE, PARS2, SCN1A, OPA1, MYBPC1, WFS1,
FGF8, SURF1, TBL2, AHI1, SZT2, PLP1, IFNA2, CAT, FGF12, TOR1A, MAP2K5, INPP5E, POLG, UBA5, CTLA4, MT-CO1, HTRA2, VPS13D, ACHE, CDK5R1, TCTN2, PTS, SDHB, PDXP, TPT1,
ASXL1, CRAT, SRRM3, TAF1, VPS13A, CEP120, SCYL1, LYST, ICAM1, RFC2, CCDC62, DCTN1, ANOS1, CDH23, TCTN1, GABRD, SLC39A4, FGF17, TBX4, GABRG2, SPAST, GOSR2, LMNB1, FLNA, GTF2IRD1,
CPLANE1, ZNF142, HNF4A, WWOX, PRPS1, MT-ND4, HCN2, LNPK, CACNA1A, TTC19, SDSL, FANCD2, CSF2, GABRQ, AMACR, CNTN2, NUFIP2, EEF1A2, NEUROD2, FRMPD4, CRH, CHRM4, BSCL2, POLR1C, TET2,
TIMM8A, SPR, TMEM67, SOD1, SDHAF2, PEX2, SYNGAP1, PDE6D, KIAA0753, GPR88, ATM, RASA1, TTPA, PRNP, AGTR2, HPCA, TCIRG1, RNASEH2C, SLC2A1, FEZF1, DEAF1, KCNC1, GRM1, TUBB4A, NEU1,
RENBP, BRCA2, TAT, PRL, MCL1, SLC18A2, WDR81, CYP2D6, SOX10, RNASEH2B, STXBP1, DDOST, EGR2, VPS13C, LEMD3, NONO, HMGA2, CEP126, HCN1, RPGRIP1L, RRAS, IK, CAV3, TBC1D9, CDK13,
TMEM106B, SLC25A13, PNKP, MSTO1, SPTBN4, PGK1, FPR2, PSEN1, FARS2, APOE, THOC2, ASS1, PRDX1, SFXN4, UROC1, TH, PNKD, PLXNA1, DPM1, SLC1A2, CIT, CEP104, SIK1, ATRN, CD36,
PLB1, HNF1A, GNAO1, YWHAG, MPZ, SGCE, YWHAZ, ASPA, SI, TBP, UCHL1, LINGO1, MECP2, ADORA2A, TRAPPC11, DRD3, CD28, PARK7, NPEPPS, C19orf12, SLC39A14, LAMP2, EPO, TMEM240, OPA3,
KCNA1, FBXO7, SAMD12, WARS2, NFASC, PTGES3, SEPHS1, ADH1B, TSFM, CC2D2A, MB, VAMP1, GJC2, TRIM8, SLC25A46, CDKN2B, NEUROD1, SAR1A, PSAT1, PRICKLE1, SDHD, KLK3, WDR11, PMPCA, FAM149B1,
ZFYVE9, TREX1, PRKN, CDKL5, HS6ST1, NXT1, TREH, DAB1, ELN, FGF14, RAPGEF2, ARV1, NPHP1, IGFALS, BMAL1, GABRB2, CWF19L1, TMEM216, GLUL, CABIN1, DNM1, MICU1, IL3, COQ8A, PINK1,
HNMT, NECAP1, TNF, RET, ST3GAL5, ADAR, TMED10, ELOVL5, NAXE, DECR1, CHD7, ALDH18A1, ITPR1, QDPR, ADH1C, SPRY4, KCNN2, STX1B, KIAA0586, GTF2I, PIBF1, PNP, ADA2, HTR1A, ATG7,
ERCC8, GCH1, TACR3, KISS1R, KATNIP, BAZ1B, HAO2, COQ2, B9D1, TRH, NMD3, SCN3A, SDS

Link: https://www.disgenet.org/browser/0/1/0/C0040822
